Organism: Homo sapiens
Source: miEAA, miRTarBase mature

microRNAs (1):
hsa-miR-335-5p

microRNA set: NEURL2
